Phenotype: abolished protein phosphorylation during cellular response to arsenic-containing substance
Species: Schizosaccharomyces pombe
Database: PomBase single-locus phenotype annotations
Description: A cellular process phenotype observed in the vegetative growth phase of the life cycle in which the phosphorylation of one or more specific proteins, or of specific protein sites, does not occur during a cellular response to an arsenic-containing substance such as arsenate.
Identifier: FYPO:0003477
Synonyms: abolished protein phosphorylation during cellular response to arsenic-containing substance during vegetative growth; protein phosphorylation abolished during cellular response to arsenic-containing substance
Parent terms: is a abolished protein phosphorylation during vegetative growth

Genes whose perturbation gives this phenotype (1):
- wis1 (mitogen-activated protein kinase kinase Wis1): wis1delta (deletion, Western blot assay) PMID:22912829
